morniflumate
Homo sapiens, DSigDB

Evidence: PubChem bioassay activity

Targets (1):
- NFE2L2 (NFE2 like bZIP transcription factor 2): Potency 26.6011 uM; Ratio Potency (uM) 26.6011 uM
